Organism: Homo sapiens
Source: Enrichr library PheWeb 2019
Set type: genes mapped to variants associated with a trait
Resource: http://pheweb.sph.umich.edu/

Genes (16):
- CAPS2 (calcyphosine 2)
- CNTN6 (contactin 6)
- DSC3 (desmocollin 3)
- GLI3 (GLI family zinc finger 3)
- GLIPR1 (GLI pathogenesis related 1)
- GLIPR1L1 (GLIPR1 like 1)
- GNGT1 (G protein subunit gamma transducin 1)
- KCNH5 (potassium voltage-gated channel subfamily H member 5)
- KCNH7 (potassium voltage-gated channel subfamily H member 7)
- LRRC4C (leucine rich repeat containing 4C)
- LTBP2 (latent transforming growth factor beta binding protein 2)
- NPC2 (NPC intracellular cholesterol transporter 2)
- PRIMA1 (proline rich membrane anchor 1)
- ST6GALNAC5 (ST6 N-acetylgalactosaminide alpha-2,6-sialyltransferase 5)
- SYNDIG1L (synapse differentiation inducing 1 like)
- ZNF804B (zinc finger protein 804B)

Gene list: Iron deficiency anemia secondary to blood loss (chronic)
